Organism: Homo sapiens
Source: ChEA3 tissue library, osteoblast
Content: genes co-expressed with the factor in samples of this tissue

Co-expressed genes (300):
BNIP3L PPP1R3G NDRG1 FAM13A TEK ZNF395 GPR146 COXFA4L2 ERO1A EGLN1 SLC2A5 DLX3 DLX4 IGSF9B IL13RA2 CA9 TREM1 KCTD11 FGL2 OFD1P5Y DLK1 ISM2 SLC6A4 SLAMF9 MMP19
PTPRH NTS ALK CREG2 RP1-229K20.5 PCOLCE2 TIMP3 LCE3D GPER1 RP11-441M10.1 RP11-491H9.4 DHRS9 ANPEP SPAG4 ADPRHL1 ZP1 RET IGLON5 C2orf72 RP11-155G14.5 PLAT HSD3B7 ITPR1 CTB-60B18.17 SLC16A1
SPINT4 PFKFB3 CH17-13I23.2 RP11-432I13.6 KISS1R HILPDA RP11-474D14.2 CNOT8 PLOD2 ADRA2B CDON CTB-60B18.15 CASKIN1 ENO2 TPBGL F3 SRD5A3 RPL17P50 OR1J4 GBE1 DEPP1 CRLF1 ATP1A3 BNIP3 ZBTB8OSP1
STK35 POFUT4 IL33 ADSS1 ATG9B KRT33B NTF4 RAB40A CRACR2B KCNA7 RP11-61L23.2 WFIKKN1 PTPN22 LINC03040 AGPAT4 BMP6 MMP10 S100B CDA NMNAT2 EEF1A2 ENKUR LXN IFNE IPMK
PDE4C GFRA2 EIF4EP4 ADGRL4 MUC13 CTB-60B18.6 PFKFB4 GRB14 LHB P4HA1 EFNA3 KDM3A HMOX1 ASCL2 ANGPTL4 SYT7 KRT18P56 ANKRD37 COL22A1 NPTX1 AQP10 LLPHP1 RP11-686N4.1 TSPY2 CAMKK1
AC008694.3 CD55 UBL3 ALG1L2 PPP1R14C FRMPD4 CGB3 DAW1 MTND1P34 IGFBP3 PRELP SDAD1P4 TCAF2P1 ARFGEF3 DNASE1L3 NXPH4 PLA2G2A HLA-J MTND2P19 CFAP96 TSKS SLC5A3 RIMKLA RHCG CTAGE6
FAM162A SYNPO PNMA2 MT3 GYS1 BICDL2 ERRFI1 CCNG2 FIBCD1 SLC2A13 MCHR1 STAC FGF2 RP11-304F15.5 ACOT11 PPP1R3C APLN ALOX15B FGF11 MNMIP1 OR1J2 PAICSP6 C10orf90 OR4D6 OR1Q1
AKR7A2P1 RP11-1G11.2 CA12 GNRH1 TAF9B CFAP20DC KCNC4 SLC6A8 ALDOC ZPLD1 CDK19 GPI CLDN14 GPAM CTB-60B18.10 B3GNT4 INSIG2 LGALS8 AC005189.6 SERPINE1 MORF4L1P7 VKORC1 ALKBH5 CCT6P4 BTG1
LRRC10B KRT8P43 JADE1 B4GALT4 LOX FAM43B B4GALT1 NIM1K PGF HTR5A GABBR2 HTR6 CGB2 STC1 SPRY3 ADAM1A LCN1 CTB-60B18.22 PGK1 CREB5 ESYT3 TBX15 GRIN1 ZNF680P1 GPC5
PDK1 HLA-G ZNF474 LMO4 ZC3H6 GFRA1 MGAT5 VEGFA GJC2 RNF185 ABCB6 ASPH LRRC8C ADTRP ACKR3 BRD7P6 SYTL3 MCF2L CTD-2194F4.2 WNT9A SLC38A5 SLCO4A1 RP11-93K22.1 APOA4 NLRP3P1
ICAM5 PRKY RGS20 OLFM1 NDNF BPNT2 TCAF2 RP11-77P16.3 PTHLH PIGCP1 AC008264.4 MYOM3 ERGIC1 HK2 NECAP1P2 GLYATL2 ESR2 KCTD9 PRKAA2 ZNF541 ZSWIM5 CGB8 SLC2A1 SMOC1 PKP3
RP11-249L12.1 RORA CCN5 NBL1 CFAP44 CMYA5 ZDBF2 IGKV1D-37 MTCO1P7 SLC9B1P1 TRAV15 ARL6 OSCAR RP11-107C16.2 RP11-10A14.8 RP11-232A1.2 FGFR1 FRG2HP NEUROD4 RP11-335E14.1 ISLR DDIT4 LNPK F8 DIO3

Transcription factor: MXI1 (MAX interactor 1, dimerization protein)
